# (1->3)-beta-D-glucan binding

Organism: Sus scrofa
Source: Gene Ontology annotations
Aspect: molecular function
Evidence codes: IBA biological aspect of ancestor; IEA electronic annotation

Binding to a (1->3)-beta-D-glucan.

Genes annotated directly (2):
- CLEC7A (C-type lectin domain containing 7A): enables, IEA; IBA
- PTX3 (pentraxin 3): enables, IEA

Identifier: GO:0001872
Synonyms: 1,3-beta-D-glucan binding
Parent terms: is a polysaccharide binding
